Plasmodium Choline transporter (Malaria CT)
Therapeutic Target Database, literature-reported target

Gene: Malaria CT
Synonyms: Glycerol-3-phosphate 1-O-acyltransferase
EC number: EC 2.3.1.15
Function: Mediates the delivery of these compounds to the intracellular parasite

Drugs by highest clinical status
Investigative: G-25 (blocker)
